Organism: Homo sapiens
Source: MSigDB 2026.2.Hs, GO molecular function

Members (7):
IL18R1 IL1R1 IL1R2 IL1RAP IL1RAPL2 IL33R IL36R

Gene set: GOMF_INTERLEUKIN_1_RECEPTOR_ACTIVITY
interleukin-1 receptor activity
Exact source: GO:0004908
